microRNA set: Diabetes Mellitus Type 2
Species: Rattus norvegicus
Database: miEAA, miRWalk Diseases mature

microRNAs (3):
- rno-miR-29a-3p
- rno-miR-29b-3p
- rno-miR-29c-3p
